Gene list: Motor Cortex-cross-species cluster-Sncg+ GABAergic Neuron 3
Species: Homo sapiens
Database: Enrichr library Azimuth 2023
Set type: marker genes of a cell type
Resource: https://azimuth.hubmapconsortium.org/

Genes (9):
GRM1, HDAC9, HGFAC, PLSCR5, PTPRM, SLITRK6, SNCG, SYNPR, VWA5B1
